# positive regulation of protein modification process (GO:0031401)

Organism: Danio rerio
Source: FishEnrichr library GO Biological Process 2018
Set type: genes annotated to a Gene Ontology biological process

Genes (27):
alk, ankle2, brat1, cnep1r1, fmr1, gper1, hgfa, igf1ra, igf1rb, insra, insrb, lmtk2, ltk, musk, pgfb, rack1, rb1cc1, ror1, ror2, ros1, ube2nb, vegfaa, vegfab, vegfba, vegfbb,
vegfc, vegfd
